regulation of metallopeptidase activity
Homo sapiens, Harmonizome dataset GO Biological Process Annotations 2023

Link: http://amigo.geneontology.org/amigo/term/GO_1905048
Set type: biological process
Association: gene-biological process associations from curated gene annotations
Measurement: association by literature curation

Genes (7):
- CLDN4 (claudin 4)
- LRP1 (LDL receptor related protein 1)
- TIMP2 (TIMP metallopeptidase inhibitor 2)
- TIMP1 (TIMP metallopeptidase inhibitor 1)
- CLDN3 (claudin 3)
- SVBP (small vasohibin binding protein)
- DDRGK1 (DDRGK domain containing 1)
